Disease: argininosuccinic aciduria
Species: Xenopus laevis
Database: Alliance of Genome Resources disease annotations
Description: An amino acid metabolic disorder that involves the accumulation of argininosuccinic acid (ASA) in the blood and urine.
Identifier: DOID:14755
Synonyms: arginino succinase deficiencies; Argininosuccinase Deficiency; arginino succinase deficiency; Argininosuccinate Acidemia; Argininosuccinate Acidemias; Argininosuccinate Lyase Deficiencies
Parent terms: is a urea cycle disorder
Evidence codes: IEA electronic annotation

Associated genes (1):
- asl.L (argininosuccinate lyase L homeolog): marker via orthology, IEA based on ASL (Hsa)
